Organism: Homo sapiens
Source: Harmonizome dataset GO Molecular Function Annotations
Set type: molecular function
Association: gene-molecular function associations from curated gene annotations
Measurement: association by literature curation

Genes (9):
HPGD, PPARG, PTGDR, PTGDR2, PTGER1, PTGER2, PTGER3, PTGER4, PTGFR

Set: prostaglandin receptor activity
Combining with a prostaglandin (PG) to initiate a change in cell activity. (Gene Ontology, GO_0004955)
Link: http://amigo.geneontology.org/amigo/term/GO:0004955
